GO term: chromosome passenger complex
Species: Saccharomyces cerevisiae S288C
Database: Gene Ontology annotations
Description: A eukaryotically conserved protein complex that localizes to kinetochores in early mitosis, the spindle mid-zone in anaphase B and to the telophase midbody. It has been proposed that the passenger complex coordinates various events based on its location to different structures during the course of mitosis. Complex members include the BIR-domain-containing protein Survivin, Aurora kinase, INCENP and Borealin.
Identifier: GO:0032133
Synonyms: chromosomal passenger complex; CPC complex
Parent terms: is a microtubule associated complex
Aspect: cellular component
Evidence codes: IBA biological aspect of ancestor; IDA direct assay; IEA electronic annotation; IPI physical interaction

Genes annotated directly (4):
- BIR1 (survivin): part of, IDA PMID:19158380; IPI PMID:19158380; IBA
- IPL1 (aurora kinase): part of, IDA PMID:19158380; IPI PMID:19158380; IBA; IEA
- NBL1 (borealin): part of, IDA PMID:19158380; IPI PMID:19158380
- SLI15 (Sli15p): part of, IDA PMID:19158380; IPI PMID:19158380
